maternal behavior (GO:0042711)
Mus musculus, miEAA, GO Annotations indirect mature

microRNAs (92):
mmu-let-7b-5p mmu-miR-1187 mmu-miR-124-3p mmu-miR-129-5p mmu-miR-136-5p mmu-miR-144-3p mmu-miR-148a-3p mmu-miR-152-3p mmu-miR-15a-5p mmu-miR-17-5p mmu-miR-181a-5p mmu-miR-183-5p mmu-miR-185-5p mmu-miR-1897-5p mmu-miR-18a-5p mmu-miR-1927 mmu-miR-1953 mmu-miR-19a-3p mmu-miR-19b-3p mmu-miR-205-5p mmu-miR-207 mmu-miR-20a-5p mmu-miR-214-3p mmu-miR-216a-5p mmu-miR-217-5p
mmu-miR-21a-5p mmu-miR-23a-5p mmu-miR-24-3p mmu-miR-26a-5p mmu-miR-26b-5p mmu-miR-28b mmu-miR-28c mmu-miR-297a-5p mmu-miR-297b-5p mmu-miR-297c-5p mmu-miR-298-5p mmu-miR-301a-3p mmu-miR-301b-3p mmu-miR-3057-5p mmu-miR-3076-5p mmu-miR-30e-5p mmu-miR-335-3p mmu-miR-338-5p mmu-miR-340-5p mmu-miR-344d-3p mmu-miR-344e-3p mmu-miR-3473a mmu-miR-34b-5p mmu-miR-362-5p mmu-miR-365-3p
mmu-miR-369-3p mmu-miR-374b-5p mmu-miR-381-3p mmu-miR-410-3p mmu-miR-425-5p mmu-miR-466a-5p mmu-miR-466d-5p mmu-miR-466e-5p mmu-miR-466f-3p mmu-miR-466f-5p mmu-miR-466h-5p mmu-miR-466i-5p mmu-miR-466j mmu-miR-466k mmu-miR-466l-5p mmu-miR-466m-5p mmu-miR-466n-5p mmu-miR-466p-5p mmu-miR-466q mmu-miR-467f mmu-miR-486a-5p mmu-miR-494-3p mmu-miR-499-5p mmu-miR-5098 mmu-miR-5101
mmu-miR-511-5p mmu-miR-5130 mmu-miR-532-5p mmu-miR-539-3p mmu-miR-568 mmu-miR-582-3p mmu-miR-669m-5p mmu-miR-687 mmu-miR-694 mmu-miR-696 mmu-miR-709 mmu-miR-743a-3p mmu-miR-743b-3p mmu-miR-7b-5p mmu-miR-804 mmu-miR-882 mmu-miR-9-5p
